Organism: Candida albicans SC5314
Source: Gene Ontology annotations
Aspect: biological process
Evidence codes: IBA biological aspect of ancestor; IEA electronic annotation; IMP mutant phenotype

Genes annotated directly (7):
- MUQ1 (ethanolamine-phosphate cytidylyltransferase): involved in, IBA
- CHO1 (CDP-diacylglycerol-serine O-phosphatidyltransferase): acts upstream of or within, IMP PMID:25114110; IEA
- CAALFM_C701320WA (uncharacterized protein): involved in, IBA
- EPT1: acts upstream of or within, IMP PMID:30792701
- PSD1 (phosphatidylserine decarboxylase 1): acts upstream of or within, IMP PMID:25114110; IEA | involved in, IBA
- CAALFM_C305300CA (bifunctional choline kinase/ethanolamine kinase): involved in, IBA
- PSD2 (phosphatidylserine decarboxylase 2): acts upstream of or within, IMP PMID:25114110; IEA

GO term: phosphatidylethanolamine biosynthetic process
The chemical reactions and pathways resulting in the formation of phosphatidylethanolamine, any of a class of glycerophospholipids in which a phosphatidyl group is esterified to the hydroxyl group of ethanolamine.
Identifier: GO:0006646
Synonyms: phosphatidylethanolamine anabolism; phosphatidylethanolamine biosynthesis; phosphatidylethanolamine formation; phosphatidylethanolamine synthesis
Parent terms: is a phosphatidylethanolamine metabolic process; is a glycerophospholipid biosynthetic process
